protein K6-linked ubiquitination
Homo sapiens, Harmonizome dataset GO Biological Process Annotations 2025

A protein ubiquitination process in which a polymer of ubiquitin, formed by linkages between lysine residues at position 6 of the ubiquitin monomers, is added to a protein. K6-linked ubiquitination is involved in DNA repair. (Gene Ontology, GO_0085020)

Link: http://amigo.geneontology.org/amigo/term/GO:0085020
Set type: biological process
Association: gene-biological process associations from curated gene annotations
Measurement: association by literature curation

Genes (16):
- RNF144A (ring finger protein 144A)
- UBE2D3 (ubiquitin conjugating enzyme E2 D3)
- UBE2T (ubiquitin conjugating enzyme E2 T)
- RNF6 (ring finger protein 6)
- UBE2D4 (ubiquitin conjugating enzyme E2 D4)
- UBE2S (ubiquitin conjugating enzyme E2 S)
- RNF8 (ring finger protein 8)
- BARD1 (BRCA1 associated RING domain 1)
- RNF25 (ring finger protein 25)
- WDR24 (WD repeat domain 24)
- BRCA1 (BRCA1 DNA repair associated)
- TRIM21 (tripartite motif containing 21)
- RNF14 (ring finger protein 14)
- RNF4 (ring finger protein 4)
- UBE2J2 (ubiquitin conjugating enzyme E2 J2)
- PRKN (parkin RBR E3 ubiquitin protein ligase)
